microRNA set: positive regulation of hematopoietic stem cell proliferation
Species: Homo sapiens
Database: miEAA, miRPathDB GO Biological process mature

microRNAs (1):
hsa-miR-185-5p
